Human parainfluenza 3 virus (strain NIH 47885): curated Gene Ontology annotations
Source: UniProt-GOA
Evidence codes: ISS sequence or structural similarity

GTPase activity (molecular function, GO:0003924)
- L (RNA-directed RNA polymerase L): enables, ISS

exo-alpha-sialidase activity (molecular function, GO:0004308)
- HN (Hemagglutinin-neuraminidase): enables, ISS

symbiont-mediated suppression of host JAK-STAT cascade via inhibition of STAT1 activity (biological process, GO:0039563)
- P/V/C (Protein C): involved in, ISS
